Organism: Macaca mulatta
Source: Gene Ontology annotations
Aspect: biological process
Evidence codes: IBA biological aspect of ancestor; IEA electronic annotation; ISS sequence or structural similarity

Genes annotated directly (5):
- KLRD1 (killer cell lectin like receptor D1): involved in, IBA; IEA; ISS
- F6S178: involved in, IBA
- TYROBP (transmembrane immune signaling adaptor TYROBP): involved in, ISS
- KLRC1 (killer cell lectin like receptor C1): involved in, IBA
- KLRC2 (killer cell lectin like receptor C2): involved in, IBA; ISS

Genes annotated directly: involved in, IEA (8):
CLEC6A EP300 PLCG2 PAK2 CREBBP SYK PAK3 PAK1

GO term: stimulatory C-type lectin receptor signaling pathway
The series of molecular signals initiated by the binding of C-type lectin to its receptor on the surface of a target cell, and resulting in cellular activation.
Identifier: GO:0002223
Synonyms: stimulatory C-type lectin receptor signalling pathway
Parent terms: is a innate immune response activating cell surface receptor signaling pathway; is a cellular response to lectin
